# CEDNIK syndrome

Organism: Drosophila melanogaster
Source: Alliance of Genome Resources disease annotations

A syndrome that has material basis in homozygous mutation in the SNAP29 gene and characterized by a unique constellation of clinical manifestations including microcephaly, severe neurologic impairment, psychomotor retardation, failure to thrive, facial dysmoprhism, palmoplantar keratoderma and late-onset ichthyosis.

Associated genes (1):
- Snap29 (Synaptosomal-associated protein 29kDa): implicated, CEA (Snap29<B6-21>) PMID:25551675

Identifier: DOID:0060337
Synonyms: cerebral dysgenesis, neuropathy, ichthyosis and keratoderma syndrome; cerebral dysgenesis, neuropathy, ichthyosis, and palmoplantar keratoderma syndrome
Parent terms: is a autosomal recessive disease; is a palmoplantar keratosis; is a Neurocutaneous Syndromes
